# AVUTOMETINIB

Organism: Homo sapiens
Source: Harmonizome dataset DGIdb Drug Targets 2026
Set type: drug
Association: protein-drug associations by data aggregation and curation
Measurement: association by data aggregation

Genes (12):
SGSM3, ZHX2, MAP2K7, MAP2K1, RAF1, MAP2K2, BRAF, FGFR2, FGFR3, NRAS, FGFR1, KRAS

Link: https://dgidb.org/results?searchType=drug&searchTerms=AVUTOMETINIB
